Organism: Aspergillus nidulans FGSC A4
Source: Gene Ontology annotations
Aspect: molecular function
Evidence codes: IBA biological aspect of ancestor; IEA electronic annotation

Genes annotated directly (1):
- rai1: enables, IBA; IEA

GO term: mRNA 5'-diphosphatase activity
Catalysis of the removal of a 5' terminal diphosphate from the 5'-triphosphate end of an mRNA, leaving a 5'-monophosphate end.
Identifier: GO:0034353
Parent terms: is a polynucleotide 5'-phosphatase activity; is a pyrophosphatase activity; is a catalytic activity, acting on RNA
